7S RNA binding
Escherichia coli K-12, Gene Ontology annotations

Binding to a 7S RNA, the RNA component of the signal recognition particle (SRP).

Identifier: GO:0008312
Parent terms: is a RNA binding
Aspect: molecular function
Evidence codes: IEA electronic annotation; IMP mutant phenotype; IPI physical interaction

Genes annotated directly (2):
- rne (ribonuclease E): enables, IMP PMID:15236960; IPI with RNAcentral:URS0000D56C4B_559292 PMID:15236960
- ffh (signal recognition particle protein component): enables, IEA
